Conventional dendritic cell 1(cDC1), Pancreas
Mus musculus, CellMarker 2.0

Papers: Loss of Rnf43 Accelerates Kras-Mediated Neoplasia and Remodels the Tumor Immune Microenvironment in Pancreatic Adenocarcinoma. Gastroenterology 2022 (PMID 34973294)
Tissue: Pancreas
Condition: normal

Marker genes (7):
- Ccl5 (C-C motif chemokine ligand 5): experiment (PMID 34973294)
- Ccr7 (C-C motif chemokine receptor 7): experiment (PMID 34973294)
- Clec9a (C-type lectin domain family 9, member a): experiment (PMID 34973294)
- Flt3 (FMS-like tyrosine kinase 3): experiment (PMID 34973294)
- Irf8 (interferon regulatory factor 8): experiment (PMID 34973294)
- Itgae (integrin alpha E, epithelial-associated): experiment (PMID 34973294)
- Xcr1 (chemokine (C motif) receptor 1): experiment (PMID 34973294)
